Structure: AIM
Species: Caenorhabditis elegans
Database: WormBase anatomy annotations
Description: Neuron class of two interneurons with cell bodies in the ventral ganglion behind the excretory duct.
Identifier: WBbt:0006814
Parent terms: is a interneuron; is a serotonergic neuron; is a nerve ring neuron
Child terms with annotated genes: AIMR (356); AIML (497)
Further genes annotated only to more specific terms: 420

Genes expressed here: enriched, WBPaper00061651 (95):
abts-1, ace-3, B0361.4, B0563.6, bbln-1, C01G5.25, C15C7.4, C27H5.6, C34B4.3, cab-1, coel-1, cpg-7, ctdh-1, cysl-1, dgk-5, dmsr-2, egl-21, egl-3, ensa-1, F57C9.6, F59A7.14, F59B8.1, flp-22, flp-5, ftt-2,
gcy-33, glb-18, glb-20, gst-11, H10D18.1, ins-1, K02F2.5, K07D4.4, K07H8.12, lim-7, linc-7, M7.12, M7.8, mls-2, mod-1, nlp-10, nlp-101, nlp-11, nlp-18, nlp-35, nlp-41, nlp-47, nlp-49, nlp-50, nlp-51,
nlp-52, nlp-55, nlp-57, nlp-70, nlp-80, npr-2, npr-28, nrsn-1, nssp-10, nssp-18, nssp-22, nssp-3, nssp-39, nssp-46, nssp-47, nssp-53, nssp-55, nssp-79, pdf-1, pdfr-1, pgal-1, pghm-1, plc-1, ptb-1, R12B2.8,
rap-1, sbt-1, shk-1, snet-1, spex-3, sre-15, sre-23, srsy-2, srx-45, ssr-2, T05C1.2, T19E7.6, unc-6, unc-86, Y41C4A.17, Y52B11A.4, Y53F4B.45, zig-4, ZK380.6, ZK856.14
